Organism: Mus musculus
Source: Mouse Genome Informatics, Mammalian Phenotype annotations of single-gene genotypes

Genes whose perturbation gives this phenotype (6):
- B9d1 (B9 protein domain 1): B9d1<tm1a(EUCOMM)Wtsi>/B9d1<tm1a(EUCOMM)Wtsi> PMID:21763481
- Cc2d2a (coiled-coil and C2 domain containing 2A): Cc2d2a<tm1Asw>/Cc2d2a<tm1Asw> PMID:24947469
- Clxn (calaxin): Clxn<tm1.1Osb>/Clxn<tm1.1Osb> PMID:31240264
- Dnaaf2 (dynein, axonemal assembly factor 2): Dnaaf2<tm1.1(KOMP)Vlcg>/Dnaaf2<tm1.1(KOMP)Vlcg> PMID:31107948
- Intu (inturned planar cell polarity protein): Intu<dtm>/Intu<dtm> PMID:25774014
- Mks1 (MKS transition zone complex subunit 1): Mks1<hlb614>/Mks1<hlb614> PMID:21045211

Phenotype: decreased embryonic cilium number
reduced number of the cilia of the mouse embryo found on the cells of the embryonic node
Identifier: MP:0013197
Synonyms: decreased embryonic cilia number; decreased motile primary cilia number; decreased motile primary cilium number; decreased nodal primary cilia number; decreased nodal primary cilium number; reduced embryonic cilia number
Parent terms: is a abnormal motile primary cilium morphology
